WP401 Mitochondrial LC Fatty Acid Beta Oxidation
Mus musculus, miEAA, miRWalk Pathways mature

microRNAs (9):
mmu-miR-124-3p, mmu-miR-15a-5p, mmu-miR-17-5p, mmu-miR-181a-5p, mmu-miR-24-3p, mmu-miR-26a-5p, mmu-miR-324-3p, mmu-miR-340-5p, mmu-miR-7b-5p
